Phenotype: increased testis weight
Species: Mus musculus
Database: Mouse Genome Informatics, Mammalian Phenotype annotations of single-gene genotypes
Description: greater average weight of the male reproductive glands
Identifier: MP:0004851
Parent terms: is a enlarged testis; is a abnormal testis weight

Genes whose perturbation gives this phenotype (22):
- Aqp8 (aquaporin 8): Aqp8<tm1Ask>/Aqp8<tm1Ask> PMID:15647389
- Lgr4 (leucine-rich repeat-containing G protein-coupled receptor 4): Lgr4<Gt(pU-21)1Kymm>/Lgr4<Gt(pU-21)1Kymm> PMID:17079737
- Csf1 (colony stimulating factor 1 (macrophage)): Csf1<op>/Csf1<op> PMID:8828834
- Safb2 (scaffold attachment factor B2): Safb2<tm1So>/Safb2<tm1So> PMID:26092125
- Nos2 (nitric oxide synthase 2, inducible): Nos2<tm1Lau>/Nos2<tm1Lau> PMID:12810565
- Inha (inhibin alpha): Inha<tm1Bay>/Inha<tm1Bay> PMID:17652186
- Ids (iduronate 2-sulfatase): Ids<tm1Muen>/Y PMID:17876721
- Gstk1 (glutathione S-transferase kappa 1): Gstk1<tm1Pgb>/Gstk1<tm1Pgb> PMID:21826057
- Gkap1 (G kinase anchoring protein 1): Gkap1<em1Feis>/Gkap1<em1Feis> PMID:31318116
- Slc14a1 (solute carrier family 14 (urea transporter), member 1): Slc14a1<tm1Ask>/Slc14a1<tm1Ask> PMID:17475664
- Asmt (acetylserotonin O-methyltransferase): Asmt<C57BL/6JJcl>/Asmt<C57BL/6JJcl> PMID:20308563
- Dkkl1 (dickkopf-like 1): Dkkl1<tm1Ducy>/Dkkl1<tm1Ducy> PMID:18818293
- Chst8 (carbohydrate sulfotransferase 8): Chst8<tm1.1Jub>/Chst8<tm1.1Jub> PMID:18431515
- Cdkn2a (cyclin dependent kinase inhibitor 2A): Cdkn2a<em1Cjs>/Cdkn2a<em1Cjs> PMID:28652370
- Prl3c1 (prolactin family 3, subfamily c, member 1): Prl3c1<tm1(KOMP)Vlcg>/Prl3c1<tm1(KOMP)Vlcg> PMID:28576872
- Plcb1 (phospholipase C, beta 1): Plcb1<Tg(LGB)56Mbal>/Plcb1<Tg(LGB)56Mbal> PMID:15474310
- Timp1 (tissue inhibitor of metalloproteinase 1): Timp1<tm1Pds>/Y PMID:9687309
- Tbc1d4 (TBC1 domain family, member 4): Tbc1d4<tm1.1Arte>/Tbc1d4<tm1.1Arte> PMID:21195350
- Fmr1 (fragile X messenger ribonucleoprotein 1): Fmr1<tm1Cgr>/Y PMID:18093519; Fmr1<tm1Cgr>/Y PMID:8033209; Fmr1<tm1Cgr>/Y PMID:8844056; 3 more
- Slc14a2 (solute carrier family 14 (urea transporter), member 2): Slc14a2<tm1Raf>/Slc14a2<tm1Raf> PMID:15829709
- Lancl1 (LanC (bacterial lantibiotic synthetase component C)-like 1): Lancl1<tm1.1Pfw>/Lancl1<tm1.1Pfw> PMID:35469022
- Vdr (vitamin D (1,25-dihydroxyvitamin D3) receptor): Vdr<tm1Ska>/Vdr<tm1Ska> PMID:10746634
